Organism: Homo sapiens
Source: Probes & Drugs

Targets (9):
- IKBKB (inhibitor of nuclear factor kappa B kinase subunit beta): biochemical pActivity 5.41
- POLB (DNA polymerase beta): biochemical pActivity 4.6
- KDM1A (lysine demethylase 1A): biochemical pActivity 4.99
- AMPC: biochemical pActivity 4.7
- MEN1 (menin 1): biochemical pActivity 4.95
- MDM4 (MDM4 regulator of p53): biochemical pActivity 5.41
- KMT2A (lysine methyltransferase 2A): biochemical pActivity 4.95
- TP53 (tumor protein p53): biochemical pActivity 5.41
- AHR (aryl hydrocarbon receptor): agonist

Compound: DIOSMIN
